Structure: ABpraaapp
Species: Caenorhabditis elegans
Database: WormBase anatomy annotations
Description: embryonic cell
Identifier: WBbt:0006716
Parent terms: is a embryonic cell

Genes expressed here (6):
- egl-18 (Putative transcription factor egl-18): WBPaper00004833
- elt-6 (Transcription factor elt-6): WBPaper00004833
- hcp-3 (Histone H3-like centromeric protein hcp-3): uncertain, WBPaper00005281
- hlh-2 (Helix-loop-helix protein hlh-2): WBPaper00002826
- pes-1 (Forkhead box protein pes-1): WBPaper00001926
- ten-1 (EGF-like domain-containing protein;Teneurin-1;Tox-GHH domain-containing protein): WBPaper00025239

Genes expressed here: WBPaper00040986 (24):
- saeg-2 (Suppressor of activated egl-4 protein 2)
- ceh-21 (Homeobox protein ceh-21)
- dpl-1 (Transcription factor dpl-1)
- gadr-1 (pseudo)
- eef-1A.1 (Elongation factor 1-alpha)
- lin-26 (Transcription factor lin-26)
- lir-2 (C2H2-type domain-containing protein)
- dsl-1 (Delta-like protein dsl-1)
- myrf-2 (Myelin regulatory factor homolog 2, N-terminal)
- sdz-38 (C2H2-type domain-containing protein)
- C25D7.10 (TPT domain-containing protein)
- ceh-41 (Homeobox domain-containing protein)
- die-1 (C2H2-type domain-containing protein)
- pbrm-1 (Bromo domain-containing protein;HMG box domain-containing protein)
- R144.3 (C2H2-type domain-containing protein)
- sup-37 (C2H2-type domain-containing protein)
- madf-10 (MADF domain-containing protein)
- egl-27 (Egg-laying defective protein 27;GATA-type domain-containing protein)
- cep-1 (Transcription factor cep-1)
- moe-3 (CCCH-type zinc finger protein moe-3)
- nfyb-1 (Nuclear transcription factor Y subunit nfyb-1)
- dhhc-10 (Palmitoyltransferase)
- nhr-49 (NR LBD domain-containing protein;Nuclear hormone receptor family member nhr-49)
- eor-1 (C2H2-type domain-containing protein;Zinc finger protein)
